Organism: Mus musculus
Source: Alliance of Genome Resources disease annotations
Evidence codes: IEA electronic annotation

Associated genes (5):
- Actb (actin, beta): implicated via orthology, IEA based on ACTB (Hsa)
- Bmpr1a (bone morphogenetic protein receptor, type 1A): implicated via orthology, IEA based on BMPR1A (Hsa)
- Hmga2 (high mobility group AT-hook 2): implicated via orthology, IEA based on HMGA2 (Hsa)
- Mif (macrophage migration inhibitory factor (glycosylation-inhibiting factor)): marker via orthology, IEA based on MIF (Hsa)
- Smo (smoothened, frizzled class receptor): implicated via orthology, IEA based on SMO (Hsa)

Further genes annotated to more specific terms (19):
Bmp4, Pten, Eif4ebp1, Tubb5, Gli3, Mapre2, Pik3ca, Tsc2, Flna, Sec23b, Rheb, Gli2, Akt1, Wdpcp, Ifng, Rhebl1, Mmp9, Tsc1, Mtor

Disease: hamartoma
A benign neoplasm characterized by disorganized tissue formed by a mixture of cells native to a particular anatomical location.
Identifier: DOID:3462
Synonyms: hamartomas; hamartomatous polyp
Parent terms: is a benign neoplasm
Child terms with annotated genes: hamartoma syndrome (14); congenital heart defects, hamartomas of tongue, and polysyndactyly (1); multiple benign circumferential skin creases on limbs (2); Pallister-Hall syndrome (2)
